Relations of Homo sapiens NDST3 in MSigDB transcription factor motif sets, through Pathway Commons

NDST3 has its expression controlled by ATF2; HLF; HOXA9; LEF1; MEIS1; NFIL3; PITX2; POU3F2; RXRB; SOX9.